GO term: thyroid hormone generation
Species: Mus musculus
Database: Gene Ontology annotations
Description: The formation of either of the compounds secreted by the thyroid gland, mainly thyroxine and triiodothyronine. This is achieved by the iodination and joining of tyrosine molecules to form the precursor thyroglobin, proteolysis of this precursor gives rise to the thyroid hormones.
Identifier: GO:0006590
Parent terms: is a thyroid hormone metabolic process
Aspect: biological process
Evidence codes: IBA biological aspect of ancestor; IDA direct assay; IEA electronic annotation; IGI genetic interaction; IMP mutant phenotype; ISO sequence orthology; ISS sequence or structural similarity

Genes annotated directly (16):
- Cga (glycoprotein hormones, alpha subunit): acts upstream of or within, IMP (occurs in pituitary gland) PMID:12114718
- Cpq (carboxypeptidase Q): involved in, ISS; IBA; ISO; IEA
- Ctsb (cathepsin B): involved in, IMP PMID:12782676
- Ctsk (cathepsin K): involved in, IMP PMID:12782676; ISS; IEA; ISO
- Ctsl (cathepsin L): involved in, IMP PMID:12782676
- Dio2 (deiodinase, iodothyronine, type II): involved in, ISO
- Duox1 (dual oxidase 1): involved in, IEA
- Duox2 (dual oxidase 2): involved in, IEA
- Foxe1 (forkhead box E1): acts upstream of or within, IMP PMID:9697704
- Med1 (mediator complex subunit 1): acts upstream of or within, IMP PMID:10882104
- Slc16a10 (solute carrier family 16 (monocarboxylic acid transporters), member 10): acts upstream of or within negative effect, IGI with Slc16a2 (occurs in thyroid gland) PMID:24248460
- Slc16a2 (solute carrier family 16 (monocarboxylic acid transporters), member 2): acts upstream of or within negative effect, IGI with Slc16a10 (occurs in thyroid gland) PMID:24248460; IMP (occurs in thyroid gland) PMID:24248460
- Slc26a7 (solute carrier family 26, member 7): involved in, IMP PMID:30333321
- Slc5a5 (solute carrier family 5 (sodium iodide symporter), member 5): involved in, IEA
- Tg (thyroglobulin): involved in, IDA PMID:12782676; IBA; ISO; IEA
- Tpo (thyroid peroxidase): involved in, IEA; IBA
